Gene list: lymphoma, follicular
Species: Homo sapiens
Database: Harmonizome dataset GAD Gene-Disease Associations
Set type: disease
Association: gene-disease associations curated from genetic association studies
Measurement: genetic association by data aggregation from genome-wide association and other genetic association studies

Genes (7):
- CD40 (CD40 molecule)
- CFLAR (CASP8 and FADD like apoptosis regulator)
- FCGR2A (Fc gamma receptor IIa)
- FCGR3A (Fc gamma receptor IIIa)
- FCGR3B (Fc gamma receptor IIIb)
- MTHFR (methylenetetrahydrofolate reductase)
- TP53 (tumor protein p53)
